Organism: Homo sapiens
Source: Enrichr library PFOCR Pathways 2023
Set type: genes read from a pathway figure of a published paper
Resource: https://pfocr.wikipathways.org/

Genes (13):
BCR, RHEB, RBL2, CD19, BAD, CDC37, SYK, PTEN, MDM2, MTOR, PI3, RXRA, TSC2

Set: PMC5382464 F2
Study: PMC5382464
